microRNA set: PPM1N
Species: Homo sapiens
Database: miEAA, miRTarBase mature

microRNAs (19):
- hsa-miR-6839-3p
- hsa-miR-1253
- hsa-miR-520a-5p
- hsa-miR-4674
- hsa-miR-627-3p
- hsa-miR-9500
- hsa-miR-4679
- hsa-miR-3185
- hsa-miR-4507
- hsa-miR-3620-5p
- hsa-miR-6873-5p
- hsa-miR-5003-3p
- hsa-miR-548ao-5p
- hsa-miR-1587
- hsa-miR-4743-3p
- hsa-miR-4677-3p
- hsa-miR-548ax
- hsa-miR-3940-5p
- hsa-miR-4652-3p
